heart conduction disease
Caenorhabditis elegans, Alliance of Genome Resources disease annotations

A cardiovascular system disease that involves the heart's electrical conduction system.

Identifier: DOID:10273
Synonyms: conduction system disorder; heart rhythm disease
Parent terms: is a heart disease
Child terms with annotated genes: Brugada syndrome (5); short QT syndrome (4); atrioventricular block (7); sinoatrial node disease (13); atrial fibrillation (63); catecholaminergic polymorphic ventricular tachycardia (5); Wolff-Parkinson-White syndrome (9)
Evidence codes: IEA electronic annotation

Associated genes (16):
- kqt-1 (Potassium voltage-gated channel subfamily KQT member 5): implicated via orthology, IEA based on KCNQ (Dme)
- twk-48 (Potassium channel domain-containing protein): implicated via orthology, IEA based on sand (Dme)
- nep-2 (Neprilysin-2): implicated via orthology, IEA based on Nep4 (Dme)
- unc-103 (Cyclic nucleotide-binding domain-containing protein;Potassium voltage-gated channel unc-103): implicated via orthology, IEA based on sei (Dme)
- pygo-1 (BZIP domain-containing protein;SH3 domain-containing protein): implicated via orthology, IEA based on pygo (Dme)
- cept-1 (diacylglycerol cholinephosphotransferase): implicated via orthology, IEA based on bbc (Dme)
- slo-1 (BK channel;Calcium-activated potassium channel slo-1): implicated via orthology, IEA based on KCNMA1 (Hsa), slo (Dme)
- pcyt-2.1 (IstB_IS21 domain-containing protein;ethanolamine-phosphate cytidylyltransferase;uncharacterized protein): implicated via orthology, IEA based on Pect (Dme)
- unc-43 (Calcium/calmodulin-dependent protein kinase II association-domain domain-containing protein;Calcium/calmodulin-dependent protein kinase type II): implicated via orthology, IEA based on CaMKII (Dme)
- unc-36 (Voltage-dependent calcium channel unc-36): implicated via orthology, IEA based on stj (Dme)
- cept-2 (diacylglycerol cholinephosphotransferase): implicated via orthology, IEA based on bbc (Dme)
- twk-39 (Potassium channel domain-containing protein): implicated via orthology, IEA based on galene (Dme)
- pcyt-2.2 (ethanolamine-phosphate cytidylyltransferase): implicated via orthology, IEA based on Pect (Dme)
- ckc-1 (ethanolamine kinase): implicated via orthology, IEA based on eas (Dme)
- dat-1 (Sodium-dependent dopamine transporter): implicated via orthology, IEA based on Slc6a2 (Mmu)
- sbp-1 (Processed sterol regulatory element binding protein sbp-1): implicated via orthology, IEA based on SREBP (Dme)

Further genes annotated to more specific terms (94):
- zmp-5 (Peptidase metallopeptidase domain-containing protein)
- irk-2 (Inward rectifier potassium channel irk-1)
- scav-1 (SCAVenger receptor (CD36 family) related)
- ncx-2 (Calx-beta domain-containing protein;Sodium/calcium exchanger membrane region domain-containing protein)
- acn-1 (Inactive angiotensin-converting enzyme-related protein)
- abts-4 (Anion exchange protein)
- srp-8 (Serpin domain-containing protein)
- mlc-6 (EF-hand domain-containing protein)
- lmn-1 (Lamin-1)
- srp-7 (Serpin domain-containing protein)
- mlt-11 (Papilin)
- lim-7 (LIM/homeobox protein lim-7)
- ccb-1 (Guanylate kinase/L-type calcium channel beta subunit domain-containing protein)
- mlc-3 (EF-hand domain-containing protein;Myosin, essential light chain)
- Y55F3BR.2 (BPTI/Kunitz inhibitor domain-containing protein;EB domain-containing protein)
- asp-12 (Peptidase A1 domain-containing protein)
- asp-17 (Aspartic protease 17)
- srp-2 (Serpin domain-containing protein)
- art-1 (putative very-long-chain enoyl-CoA reductase art-1)
- asp-4 (Aspartic protease 4)
- mlc-5 (Myosin-2 essential light chain)
- ifa-3 (Intermediate filament protein ifa-3)
- ifc-1 (Intermediate filament protein ifc-1)
- mom-4 (Mitogen-activated protein kinase kinase kinase mom-4)
- irk-3 (IRK_C domain-containing protein;Inward rectifier potassium channel C-terminal domain-containing protein)
- zmp-6 (Peptidase metallopeptidase domain-containing protein)
- scav-6 (SCAVenger receptor (CD36 family) related)
- irk-1 (Inward rectifier potassium channel irk-1)
- gsnl-1 (Gelsolin-like protein 1)
- aakg-2 (CBS domain-containing protein)
- shk-1 (Potassium voltage-gated channel protein shk-1)
- gon-2 (LSDAT_euk domain-containing protein;Transient receptor potential channel)
- shl-1 (BTB domain-containing protein)
- elt-2 (Transcription factor elt-2)
- sod-5 (Superoxide dismutase)
- elt-4 (putative transcription factor elt-4)
- unc-44 (AO66 ankyrin;Ankyrin-2;Trans-sialidase;UNC-44;ZU5 domain-containing protein)
- gtl-1 (TRPM SLOG domain-containing protein)
- ver-4 (Tyrosine-protein kinase receptor ver-4)
- ver-1 (Protein ver-1)
- mua-6 (Intermediate filament protein ifa-2)
- unc-22 (Twitchin;non-specific serine/threonine protein kinase)
- asp-15 (Peptidase A1 domain-containing protein)
- gpx-4 (Glutathione peroxidase)
- zfh-2 (Zinc Finger and Homeobox;Zinc finger homeobox protein 4;Zinc finger protein)
- gpx-3 (Glutathione peroxidase 3)
- unc-68 (Ryanodine receptor)
- sod-1 (Superoxide dismutase)
- K03B8.6 (uncharacterized protein)
- Y105C5A.24 (Protein kinase domain-containing protein)
- asp-3 (Aspartic protease 3)
- asp-1 (Aspartic protease 1)
- scav-3 (Sensory neuron membrane protein 2)
- ifa-1 (Intermediate filament protein A;Intermediate filament protein ifa-1)
- myo-2 (Myosin-2)
- gpdh-2 (Glycerol-3-phosphate dehydrogenase;putative glycerol-3-phosphate dehydrogenase 2)
- asp-7 (Peptidase A1 domain-containing protein)
- npp-8 (Nucleoporin Nup133/Nup155-like C-terminal domain-containing protein;Nucleoporin Nup133/Nup155-like N-terminal domain-containing protein;Nucleoporin_N domain-containing protein)
- hif-1 (Hypoxia-inducible factor 1;PAS domain-containing protein)
- unc-54 (Myosin-4)
- scav-5 (SCAVenger receptor (CD36 family) related)
- T09B4.8 (Alanine--glyoxylate aminotransferase 2, mitochondrial)
- cki-2 (Cyclin-dependent kinase inhibitor domain-containing protein)
- aakg-3 (CBS domain-containing protein)
- ncx-1 (Calx-beta domain-containing protein)
- kqt-3 (Potassium voltage-gated channel subfamily KQT member 1)
- gpdh-1 (Glycerol-3-phosphate dehydrogenase)
- slt-1 (Slit homolog 1 protein)
- C54D10.10 (BPTI/Kunitz inhibitor domain-containing protein)
- ver-3 (Tyrosine-protein kinase receptor ver-3)
- cmd-1 (Calmodulin;EF-hand domain-containing protein)
- fkb-2 (peptidylprolyl isomerase)
- cand-1 (Cullin-associated NEDD8-dissociated protein 1)
- mec-1 (BPTI/Kunitz inhibitor domain-containing protein;CRE-MEC-1 protein;Papilin)
- tag-290 (BPTI/Kunitz inhibitor domain-containing protein)
- sax-3 (Protein sax-3)
- asp-5 (Peptidase A1 domain-containing protein)
- asp-18 (Peptidase A1 domain-containing protein)
- scav-2 (SCAVenger receptor (CD36 family) related)
- gpb-1 (Guanine nucleotide-binding protein subunit beta-1;WD_REPEATS_REGION domain-containing protein)
- csq-1 (Calsequestrin)
- myo-5 (MYOsin heavy chain structural genes)
- gpx-5 (Glutathione peroxidase)
- hlh-10 (Helix-loop-helix protein 10)
- ceh-28 (Homeobox protein ceh-28)
- aakg-1 (CBS domain-containing protein)
- ifb-2 (Intermediate filament protein ifb-2)
- srp-6 (Serpin domain-containing protein)
- ceh-24 (Homeobox protein ceh-24)
- sma-6 (Serine/threonine-protein kinase receptor sma-6)
- asp-16 (Peptidase A1 domain-containing protein)
- scav-4 (SCAVenger receptor (CD36 family) related)
- egl-19 (Voltage-dependent L-type calcium channel subunit alpha)
- gtl-2 (LSDAT_euk domain-containing protein)
